Organism: Rattus norvegicus
Source: Alliance of Genome Resources disease annotations
Evidence codes: IEA electronic annotation

Associated genes (1):
- Slc35a2 (solute carrier family 35 member A2): implicated via orthology, IEA based on SLC35A2 (Hsa)

Disease: congenital disorder of glycosylation type IIm
A congenital disorder of glycosylation type II that is characterized by infantile onset seizures, hypsarrhythmia, hypotonia, and severe intellectual disability with lack of speech and that has material basis in X-linked dominant inheritance of hemizygous or heterozygous mutation in the SLC35A2 gene on chromosome Xp11.23.
Identifier: DOID:0070265
Synonyms: CDG2M; CDG IIm; CDGIIm; CDG syndrome type IIm; congenital disorder of glycosylation type 2M; DEE22
Parent terms: is a congenital disorder of glycosylation type II; is a early infantile epileptic encephalopathy; is a X-linked dominant disease; is a developmental and epileptic encephalopathy
